Gene set: PMC2790859-bcr2419-S1.XLS-CDK4 Breast 33 ANOVA Fig 1 Clus-Unnamed 2 CDK4
Species: Homo sapiens
Database: Enrichr library Rummagene kinases
Study: PMC2790859
Set type: gene sets mined from supplementary tables of open-access papers
Resource: https://rummagene.com/

Genes (415):
GJC1, SESTD1, MINDY1, CTNNA1, DCUN1D5, MALT1, ABCG1, BUB1, B3GNT5, GALNT6, RBMS1, ENPP1, ZNF467, TMEM167A, SPOP, YBX3, RNF103, CCNG2, H1-2, PFDN5, DNAJA4, SULT2B1, PTTG2, SOD2, CYTH3,
LRP10, TMED2, CDS1, LARGE1, DSE, CCDC80, SDSL, ICAM1, FOXF2, CREB3L4, MRPL27, PPT1, GPRC5C, SURF1, CTNND2, ASAP1, ANLN, PTTG1, H3C13, CFD, GAS1, LMCD1, ELAPOR1, SLC40A1, CHST5,
NHERF1, PDGFC, TTK, AKR1B1, TTC6, DENND2A, H2AC25, VMP1, TFAP2B, H2AC19, SCGB2A1, CCDC88A, SLC35B1, H3C14, SYNGR2, PDCD4, MYO10, CENPF, MLPH, TMEM205, TMEM254, CLIC4, RGL2, C1R, ARL4C,
TUBB3, CUEDC1, PRR15L, PDP1, JAG1, SUMF1, SESN1, YBX1, EXT1, TRPS1, REEP6, KRT33A, TYMS, CD83, ACOT1, STARD10, HMGA2, POGLUT2, ABAT, PTX3, RSAD1, CNKSR3, TUBB6, SH3BGRL, MMP1,
KIAA0513, MED30, ARL6IP6, CRYM, AKR1B15, TUT4, MYO6, RND3, LYN, SCGB2A2, UTP11, LHFPL6, BLVRB, CELSR1, CHEK1, KLHL7, TRIM68, TOM1L1, NDC80, CSRP1, TFDP3, P3H2, DNMT1, FAM174B, CYCS,
GRHL2, IFT20, CAMTA1, USP1, H3C2, ENTPD2, SNRNP25, MID1, H2AC12, SEC61G, TSKU, ALDH6A1, FOXA1, UCK2, CYB561, AGR2, LYAR, ICA1, CD44, SMIM14, HJURP, GBP5, NFIL3, FBXO31, HILPDA,
LAMC1, CFI, XYLT2, PSAT1, DZIP1, PSCA, VAMP8, TMBIM4, POLR1E, ZNF652, COL6A2, SELENOP, CDCA8, CCDC9B, EIF4B, HID1, CLN3, GADD45A, RPS6KA5, TLR2, CALCOCO2, FAM174A, EYA4, CCDC18, CDKN2A,
VSNL1, TMEM141, SIDT2, P4HTM, CMTM7, CKS2, IFIT3, H2AC7, APPBP2, TSPAN13, SCAMP2, MAGED2, LRP3, H2BC13, PRKD3, RSPH1, SMARCD2, RUNX3, ADGRV1, COQ5, TGFB3, PRNP, ESRP2, ARHGAP21, KLHL29,
PUM3, CALHM6, FAH, PTPN2, BTG3, INPP5J, RANBP3L, SLC16A6, RABEP2, CAV2, VAV3, ADORA2B, TPCN2, CACNB3, ZNF608, ELL3, LOXL2, PLEKHF2, NME3, IGFBP5, PIMREG, TOX3, H3C15, EIF5A2, NFE2L2,
ST3GAL1, KDM1A, TSPAN1, HS3ST1, GFPT2, CNTNAP3, SHROOM2, TFF3, RCN1, IGF2BP2, OTOR, ABHD17C, TFDP1, HOXA4, S100A16, DEPDC1, CD164, MB, CIRBP, RBM47, SFRP1, FYCO1, TFF1, GID8, EIF2AK2,
AKR1B10, FGF2, AR, ATP5MC2, BAG2, MAN1C1, PRRT3, HAGH, MSX2, PER2, TBC1D9, GALNT10, NFE2L3, TTC39A, TMEM134, EPS8L1, ATF3, KRT8, SEH1L, LBR, RB1, AKT1, ASPM, IVNS1ABP, NMI,
PBX1, SEC16A, CISH, EMP2, ARHGEF4, RTP4, IGF2BP3, PPDPF, ATOSA, NUDT4, THSD4, ATP6AP1, DYNLRB2, IDO1, PCP4, SLC22A23, NPDC1, CTPS1, NECTIN3, ETS2, TOB1, CXXC5, DCPH1, RABAC1, SLC66A3,
FXYD5, ANXA9, SLC9A6, CBX3, NASP, AGR3, FSTL1, SPDEF, BLTP2, TP53INP1, EPN3, IMPA2, PHB1, CDC20, DDR1, SNF8, NMT2, NINJ1, ZFYVE21, TAF1D, TM7SF2, CLTC, MSN, KIAA1549L, BIRC2,
UBE2Z, CARD14, CYB5R1, IFRD1, ST6GALNAC2, ITPK1, TOP1MT, H2AC8, CNTNAP3B, METRN, H2AC18, EVA1A, SPRY2, CERS2, PXMP4, DEPTOR, LAMA4, HAUS6, SERTAD3, PCOLCE2, PSMC5, CEBPD, H2BC5, NAB1, SMOX,
CDCA7L, KRT19, GFOD1, CANT1, PPFIBP1, PJA1, PEX11A, C1S, BLVRA, H2BC11, ELMOD2, CCNE1, XBP1, CAV1, ACOT2, PLA2G7, RAB11A, PMAIP1, CHST6, FMOD, TMED3, PTTG3P, RGS2, GATA3, H2AC4,
DDR2, RNASET2, PLIN2, NFKBIZ, EPS8L2, CRYL1, ATP7B, OSBPL3, MAP4K4, TEX2, DCBLD2, PBX4, MREG, RECK, NRG2, BCAS1, GRK5, ULK3, LMO2, PSMB9, IFIT2, RGS20, CLDN3, CNTNAP3C, SLCO3A1,
CCND1, ATP6V1G1, SEMA3A, EOLA1, EOLA2, FKBP7, UBE2E3, CRADD, CSTB, GPR160, TP53BP2, ZG16B, PSMB8, COMT, COLGALT1
